Organism: Homo sapiens
Source: Harmonizome dataset GO Cellular Component Annotations 2023
Set type: cellular component
Association: gene-cellular component associations from curated gene annotations
Measurement: association by literature curation

Genes (8):
- DNAJC5 (DnaJ heat shock protein family (Hsp40) member C5)
- GAD1 (glutamate decarboxylase 1)
- GAD2 (glutamate decarboxylase 2)
- HSPA8 (heat shock protein family A (Hsp70) member 8)
- RAB3A (RAB3A, member RAS oncogene family)
- SLC32A1 (solute carrier family 32 member 1)
- SYT1 (synaptotagmin 1)
- VAMP2 (vesicle associated membrane protein 2)

Gene list: clathrin-sculpted gamma-aminobutyric acid transport vesicle
A clathrin-sculpted lipid bilayer membrane-enclosed vesicle after clathrin release and containing gamma-aminobutyric acid transport vesicle. (Gene Ontology, GO_0061200)
Link: http://amigo.geneontology.org/amigo/term/GO:0061200
